# pyridoxal kinase activity

Organism: Aspergillus nidulans FGSC A4
Source: Gene Ontology annotations
Aspect: molecular function
Evidence codes: IBA biological aspect of ancestor; IEA electronic annotation

Catalysis of the reaction: ATP + pyridoxal = ADP + pyridoxal 5'-phosphate.

Genes annotated directly (1):
- ANIA_00270 (pyridoxal kinase): enables, IBA; IEA

Identifier: GO:0008478
Parent terms: is a kinase activity; is a phosphotransferase activity, alcohol group as acceptor
